glycoprotein metabolic process
Homo sapiens, miEAA, miRPathDB GO Biological process mature

microRNAs (1):
- hsa-miR-26a-5p
